(R,S)-4-hydroxy-2-oxoglutarate aldolase activity
Sus scrofa, Gene Ontology annotations

Catalysis of the reaction: 4-hydroxy-2-oxoglutarate = pyruvate + glyoxylate. Can act on both the (4R) and the (4S) enantiomers of 4-hydroxy-2-oxoglutarate.

Identifier: GO:0008700
Synonyms: 2-keto-4-hydroxyglutarate aldolase activity
Parent terms: is a oxo-acid-lyase activity
Aspect: molecular function
Evidence codes: IBA biological aspect of ancestor; IEA electronic annotation

Genes annotated directly (1):
- HOGA1 (4-hydroxy-2-oxoglutarate aldolase 1): enables, IEA; IBA
